Wolcott-Rallison syndrome
Homo sapiens, Rat Genome Database disease ontology annotations

A syndrome that is characterized by permanent neonatal diabetes mellitus with multiple epiphyseal dysplasia, osteoporosis, growth retardation and frequently hepatic and renal dysfunction that has material basis in homozygous mutation in the eukaryotic translation initiation factor 2 alpha kinase 3 (EIF2AK3) gene on chromosome 2p11.2.

Identifier: DOID:0090060
Synonyms: EIF2AK3-related condition; IDDM-MED syndrome; multiple epiphyseal dysplasia with early-onset diabetes mellitus; Wolcott-Rallison dysplasia
Parent terms: is a autosomal recessive disease; is a syndrome; is a osteochondrodysplasia; is a type 1 diabetes mellitus
Evidence codes: EXP inferred from experiment; IAGP association of genotype and phenotype; ISS sequence or structural similarity

Genes annotated directly (1):
- EIF2AK3 (eukaryotic translation initiation factor 2 alpha kinase 3): EXP from CTD; IAGP from ClinVar; IAGP from OMIM; 6 more
